Organism: Homo sapiens
Source: ChEA3 tissue library, circulatory
Content: genes co-expressed with the factor in samples of this tissue

Co-expressed genes (300):
PASD1, GOLGA6L2, RP11-578F21.4, RP11-368M16.7, OR12D1, KRT26, RP11-928F19.3, ACE3P, CST8, BLK, SALL4P2, AC114783.1, ADAP1, ADGRF2P, SRRM4, MUC2, GRM2, IGLV6-57, IGKV2D-28, IGKV2-29, MUC7, RP11-404K5.2, IGKV6-21, NDP, POU2AF1,
IGKV1-5, C9orf152, CD300E, MAGEB18, BORCS8, RBM47, WDR87, SEPTIN7P2, PRR21, AC000095.12, HOXB13, RP11-321E2.2, GABRA3, CCER1, KCNJ6, HLA-F, NUPR1, RP11-844G16.1, MUC6, CYP11B1, PDP2, GABRA1, IGSF9, TNR, TMEM78,
GABRA2, LST1, TARM1, MS4A1, AC115115.4, HLA-V, PIPSL, GOLGA2P9, IGHD, IGKV1-33, AE000660.4, CFAP70, FAM9A, TNFRSF13B, AC069513.1, RP11-249L12.1, ZNF585B, AC013439.4, SBK1, MROH7, IGHJ6, BANK1, PCYT1B, AC079248.1, CTNNA2,
MC2R, CH17-224D4.1, PPIAL4G, GOT2P1, IGHV1-24, ZNF19, TRIM71, RP11-505K1.1, BTBD19, MUC5B, DUX4L18, RP11-163O19.16, RP11-361M4.1, PPM1E, RP11-814E24.1, GPRC5A, ARRDC5, TRBV3-1, PNMA5, KRT3, RP13-347D8.7, IFT81, CACNA1F, RPL21P123, NPAP1P6,
GPC2, DMRTC1B, DMRTC1, TOX3, ONECUT1, IGHV3-53, AC004019.10, AL121578.7, IGHV3-15, PDX1, IGKJ5, DUX4L25, RP11-432M8.5, CFAP65, SPATA31E2P, OR4A6P, SPRR3, IGKV2D-24, RP5-945F2.1, RP11-436M15.1, IGHG1, IGKV3-15, OR5BR1P, PNPT1P2, CTD-3187F8.6,
IGLC3, VN1R53P, AC245015.1, FGA, PPP1R26P3, RP11-93H10.1, MUC5AC, IGHV3-25, OR2H1, OR2W1, POU5F1P7, RP11-468N14.11, TRBV5-7, CT476828.20, RP11-170L3.6, GHC-1077H7.2, NOS2P4, CH17-212P11.5, LINGO3, CYP4F9P, HAUS8P1, OR11J2P, RP1-197J16.2, RP11-529A4.16, RP13-24G8.2,
SYF2P1, VN1R104P, HMGB3P20, IGHV3-13, IGKV2-30, RP1-292L20.2, SAGE2P, GOLGA6L22, IGKV2-24, AC009961.5, FAM30C, PRPS1P1, KRTAP13-4, RP11-501H19.2, OR6C65, DUX4L19, ATP5PBP4, CTD-2351A8.1, IGHV3-57, KRTAP5-6, MTND4LP20, PRAMEF15, PRAMEF26, RP11-363G10.3, RP13-644M16.4,
UBQLN1P1, CRNN, OR4K6P, TXNL1P1, OR5I1, MTND6P10, SLC12A5, TNRC18P3, REG3A, TRBV7-4, FAM90A10, HMGB1P17, OR6N2, KRTAP24-1, USP17L9P, KCNK6, RP11-529O20.2, SIX6, TRAJ45, IGKV1D-12, IGLL5, FCN1, PEX12P1, PLA2G2F, POU3F4,
TRIM15, AC009237.13, AC009237.5, AC130464.1, AC151960.1, IGKV3D-25, NR1H5P, OR14C36, OR2U1P, OR51H2P, PDCL2P1, RP11-323C15.1, RP11-432M8.20, RP11-529A4.9, OR6C66P, RP11-737O24.3, IGHJ3P, LARP1BP3, TMEM176A, MTND2P11, HSPE1P26, GOLGA6D, RP11-633G11.1, HMGN1P8, OR4H12P,
ANTXRLP1, NANOGP10, REG1B, RP11-1264N5.1, RP11-598D12.5, SMG1P7, SLC5A12, APOBR, PRKCB, MTND1P26, FAM30B, PGAM4P2, DLGAP3, TRAJ12, AC144838.2, LRRK1, RP11-405F3.2, CCDC182, VN1R32P, DCANP1, E2F4P1, RP11-647P12.2, USP17L22, IGHV3-73, C12orf42,
CNNM1, CH17-60O17.5, SLC22A8, PRR9, MTCYBP11, IGKV3-20, AL590235.1, TRGJP1, CR2, FCMR, CD19, NMNAT1P3, C3orf22, IGKJ4, TMCO5B, TRAJ38, TRAV38-1, HRG, SLC22A9, RPL31P54, SAGE4P, REG1A, AC067945.3, RP11-78E6.1, ZAN,
MLECP1, AC009784.4, TTBK1, RP11-692E14.1, CH17-60O17.7, CSMD1, RP11-775J23.2, PRAMEF5, TRBV19, RP5-1174J21.2, CSH1, GAD2, FRG2IP, ALB, RP5-1050K3.3, CH507-254M2.5, RP11-188P8.3, IGKJ2, TNRC18P2, IGHV3-74, KLK4, GABRP, AC073143.1, ACNATP, CTC-457E21.5

Transcription factor: CDX2 (caudal type homeobox 2)
